Organism: Danio rerio
Source: FishEnrichr library Phenotype GeneRIF Predicted zscore
Set type: genes predicted for the term from their co-expression with genes already linked to it

Genes (100):
akap12b, alcamb, amotl2a, aplnra, aqp8a.1, arf1, bmp10, bms1, cdh2, cdh5, cdx1a, cemip2, cers2b, cmlc1, crabp2b, dld, dusp6, ednraa, efnb2b, egfl7, ephb4a, ephb4b, fbn3, fgf3, fgf8a,
flt1, flt4, foxa2, foxc1a, foxc1b, foxi1, frem1b, fzd7a, gar1, gata4, gata5, gata6, gpc4, greb1, heg1, her1, her8a, hes1, hes3, hey2, hmcn2, hoxb1a, hspb1, igf2bp1, itga5,
jam3b, kdm6ba, kdr, kdrl, krt8, lama1, lama5, lamb1a, lft1, meox1, mmp15b, msgn1, mttp, myf5, nkx2-5, nkx2.7, nog1, notch1b, nppa, nrarpa, nucleolin, osr1, p4ha2, pard6gb, pes1,
plod1a, qkia, rock2a, sec31a, smarca4a, smo, snai1b, sox18, sox7, spry4, stab2, tbx16l, tbx18, tbx20, tie1, tmem88a, trpv4, urp1, vangl2, vclb, wnt5b, yap1, ybx1, zbtb16a, zeb1b

Gene set: cardiac cell fate specification
